GO term: regulation of receptor internalization
Species: Macaca mulatta
Database: Gene Ontology annotations
Description: Any process that modulates the frequency, rate or extent of receptor internalization.
Identifier: GO:0002090
Parent terms: is a regulation of receptor-mediated endocytosis
Regulates: regulates receptor internalization
Child terms with annotated genes: negative regulation of receptor internalization (10); positive regulation of receptor internalization (22); regulation of postsynaptic neurotransmitter receptor internalization (20); regulation of G protein-coupled receptor internalization (3)
Aspect: biological process
Evidence codes: IBA biological aspect of ancestor; IEA electronic annotation

Genes annotated directly (3):
- DKK1 (dickkopf WNT signaling pathway inhibitor 1): involved in, IEA
- FLOT1 (flotillin 1): involved in, IEA; IBA
- ARAP1 (ArfGAP with RhoGAP domain, ankyrin repeat and PH domain 1): involved in, IEA

Further genes annotated to more specific terms (50):
AHI1, ANGPT1, ANKRD13A, ANKRD13B, ANKRD13D, ANXA2, APLNR, ARRB1, ARRB2, ATAD1, CD63, DRD4, EGF, FMR1, GREM1, GSG1L, HIP1, INSR, IQSEC1, IQSEC2, IQSEC3, ITGB3, LRPAP1, MAGI2, NCDN,
NECAB2, NRG1, NTF3, NUMB, OPHN1, PCSK9, PICK1, PIP5K1C, PLCG2, PPP3R1, RABEP1, RNF216, SDCBP, SELE, SFRP4, SUSD4, SYK, SYT17, TAMALIN, TBC1D5, UBQLN2, VAC14, VEGFA, WDR54, WNT3A
